Organism: Homo sapiens
Source: miEAA, miRTarBase mature

microRNAs (20):
- hsa-miR-3202
- hsa-miR-4271
- hsa-miR-4434
- hsa-miR-4516
- hsa-miR-4668-5p
- hsa-miR-4725-3p
- hsa-miR-4747-5p
- hsa-miR-5196-5p
- hsa-miR-548av-5p
- hsa-miR-548k
- hsa-miR-5584-5p
- hsa-miR-5703
- hsa-miR-6124
- hsa-miR-6760-5p
- hsa-miR-6780b-5p
- hsa-miR-6783-5p
- hsa-miR-6878-5p
- hsa-miR-7515
- hsa-miR-8054
- hsa-miR-92b-3p

microRNA set: TAF12
